cone-rod dystrophy 14
Mus musculus, Alliance of Genome Resources disease annotations

A cone-rod dystrophy that is characterized by deterioration of the cone in childhood or early adult life and progressive deterioration of the rod photoreceptor cells in later life that has material basis in mutation in the GUCA1A gene on chromosome 6p21.1.

Identifier: DOID:0080314
Synonyms: COD3; cone dystrophy 3; CORD14; GUCA1A-RELATED CONDITION; GUCA1A-RELATED DISORDERS
Parent terms: is a cone-rod dystrophy; is a retinitis pigmentosa
Evidence codes: IEA electronic annotation

Associated genes (1):
- Guca1a (guanylate cyclase activator 1a (retina)): implicated via orthology, IEA based on GUCA1A (Hsa)
